GO term: positive regulation of flagellated sperm motility
Species: Mus musculus
Database: Gene Ontology annotations
Description: Any process that activates or increases the frequency, rate or extent of flagellated sperm motility.
Identifier: GO:1902093
Parent terms: is a positive regulation of cilium movement; is a regulation of flagellated sperm motility; is a positive regulation of cilium-dependent cell motility; is a positive regulation of reproductive process
Regulates: positively regulates flagellated sperm motility
Child terms with annotated genes: positive regulation of flagellated sperm motility involved in capacitation (4)
Aspect: biological process
Evidence codes: IBA biological aspect of ancestor; IDA direct assay; IEA electronic annotation; IMP mutant phenotype; ISO sequence orthology

Genes annotated directly (13):
- Rnase10 (ribonuclease, RNase A family, 10 (non-active)): involved in, IMP PMID:22750516
- Cfap69 (cilia and flagella associated protein 69): involved in, IDA PMID:29606301; IBA
- Or4m1 (olfactory receptor family 4 subfamily M member 1): involved in, IMP PMID:31798959
- Irgc (immunity related GTPase cinema): involved in, IMP PMID:35618043
- Tacr2 (tachykinin receptor 2): involved in, IBA; IEA; ISO
- Tac2 (tachykinin 2): involved in, ISO
- Tacr1 (tachykinin receptor 1): involved in, IBA; IEA; ISO
- Tac4 (tachykinin 4): involved in, ISO
- Tac1 (tachykinin 1): involved in, ISO
- Adam7 (a disintegrin and metallopeptidase domain 7): involved in, IMP PMID:26246218
- Spinkl (serine protease inhibitor, Kazal type-like): acts upstream of or within, IDA PMID:18715980
- Tacr3 (tachykinin receptor 3): involved in, IBA; IEA; ISO
- Prdm14 (PR domain containing 14): involved in, IMP PMID:27281218

Further genes annotated to more specific terms (4):
Ccr6 Rnase9 Defb1 Iqcf1
